Organism: Homo sapiens
Source: Rat Genome Database disease ontology annotations
Evidence codes: IAGP association of genotype and phenotype; IEP expression pattern

Genes annotated directly (7):
- DENND1B (DENN domain containing 1B): IAGP PMID:28668455
- HAVCR1 (hepatitis A virus cellular receptor 1): IAGP from ClinVar
- IL17A (interleukin 17A): IEP PMID:24141678
- IL21R (interleukin 21 receptor): IAGP from ClinVar PMID:25741868
- IL4R (interleukin 4 receptor): IAGP from ClinVar PMID:25741868
- IRAK4 (interleukin 1 receptor associated kinase 4): susceptibility, IAGP PMID:19254290
- NPSR1 (neuropeptide S receptor 1): IAGP PMID:15710598

Disease: Ige Responsiveness, Atopic
Identifier: DOID:9008727
Synonyms: IGEL; IgE, LEVEL OF; IGER; Ige Response Underlying Allergic Asthma and Rhinitis
Parent terms: is a respiratory allergy
